# MP_ABNORMAL_VAGUS_NERVE_MORPHOLOGY

Organism: Mus musculus
Source: MSigDB 2026.2.Mm, Mammalian Phenotype Ontology

any structural anomaly of the autonomic, sensory and motor axons of the tenth cranial nerve; it is primarily sensory but also has visceromotor components; it originates in the brain stem and controls many autonomic functions of the heart, lungs, stomach, pharynx, larynx, trachea, esophagus and other gastrointestinal tract components, and also controls some motor functions such as speech; the sensory branches mediate sensation from the pharynx, larynx, thorax and abdomen; it also innervates taste buds in the epiglottis

Members (31):
Aldh1a2, Atg16l1, B9d2, Brd2, Cfap53, Chd7, Cln8, D930028M14Rik, Dst, Egr2, Erbb2, Fbln1, Gbx2, Gm5544, Grb2, Hoxa1, Hoxa2, Hoxa3, Hoxb3, Kifbp, Lmo4, Megf8, Morc2a, Nkx2-9, Nrg1,
Phox2b, Plxna4, Rpgrip1l, Sema3a, Slc5a3, Tbx1

Exact source: MP:0001074
